GO term: 1-phosphatidylinositol-5-kinase activity
Species: Rattus norvegicus
Database: Gene Ontology annotations
Description: Catalysis of the reaction: a 1-phosphatidyl-1D-myo-inositol + ATP = a 1-phosphatidyl-1D-myo-inositol 5-phosphate + ADP + H+.
Identifier: GO:0052810
Synonyms: 1-phosphatidylinositol 5-kinase activity
Parent terms: is a phosphatidylinositol kinase activity
Aspect: molecular function
Evidence codes: IBA biological aspect of ancestor; IEA electronic annotation; ISO sequence orthology

Genes annotated directly (1):
- Pikfyve (phosphoinositide kinase, FYVE-type zinc finger containing): enables, IBA; IEA; ISO
